ATMIN (ATM interactor)
Homo sapiens, ChEA3, Enrichr query co-occurrence library

Content: the 300 genes that most often appear with the factor in gene lists submitted for enrichment analysis

Co-occurring genes (298):
NCOA3, EPRS1, TRAF3, BHLHE40, HOOK2, CTDSP2, POLR1B, POLR1G, LRIG1, DDIT4, PDPK1, EGR1, GNPDA1, PRNP, HOOK1, CHEK2, PXDN, CELSR1, NRIP1, CDKN1A, CCND1, B3GNT2, CHD6, AURKB, HSPA8,
PITRM1, TXNIP, FEM1C, SERPINB8, PKN1, PRKCSH, FOS, PIGU, HSPA4, DUSP6, DPYSL2, RHOB, ATP2A2, FLNB, ITM2C, CITED2, SRCAP, KLF4, MAT2A, EIF5, PIK3R1, PMAIP1, CD44, PAFAH1B1, MTHFD2,
FANCA, VEGFA, DUSP12, DDR2, FDFT1, SOX4, HMGCS1, ZMIZ1, SLC38A1, BTG2, CLIC4, MBNL1, KLF6, SMAD3, ACLY, HSPH1, JUN, WNK1, MRPS7, INSIG1, TPM1, TRIB1, MRPS12, TOP2A, HHAT,
RGS2, APP, GDF15, NFKBIA, SOAT2, SLC38A2, TRIM2, ALDOA, DYNLL2, ATP1B1, NFE2L2, NDRG1, EIF4G2, DDX3X, FOXO3, CDK6, CALM1, TIMP2, HIF1A, STAT3, ACSL1, SGK1, PTEN, STAT1, CAB39,
XBP1P1, CSNK1A1, GADD45A, YWHAZ, UBL3, DUSP4, USP7, GADD45B, ZFP36, G3BP1, SQSTM1, MYC, DNPEP, ACSL3, CLTC, PLK2, BMPR2, ITPRID2, FZD9, DNAJB1, ARPP19, CERK, MELTF, MBNL2, ARHGEF12,
BNIP3L, GATD3, ATP1A1, ITPR1, MLF2, HERPUD1, AARS1, RTN4, ABAT, LONP1, AHNAK, ERRFI1, ARID5B, KAT6B, JUNB, ABCB1, WSB2, IRS2, AFF4, CDK5R1, IL6ST, TFRC, SLC25A21, PRKAR1A, GSK3B,
KDM5B, DAPK1, MLEC, DNAJB6, FAT1, ENC1, REEP5, PDE4DIP, TLE1, DLEC1, SACM1L, VSIG2, SLC7A1, CDC25A, BCL6, NR3C1, PTP4A1, JADE1, LDLR, MYO10, IGF2R, CDKN1B, HMOX1, TGFBR2, TRIP12,
USP9X, DICER1, GNAS, EIF1, SPTAN1, SORL1, APPBP2, ID2, PLPPR3, CISD2, IQGAP1, HMGCR, NAA50, TUBB6, CNDP2, CREB1, PTPRJ, MACF1, BCLAF1, XPOT, ATXN1, LIMA1, CIRBP, GFPT1, MYCBP2,
MAP4K4, PARP1, ZFP36L1, LPGAT1, COLEC11, CAMSAP2, UGCG, PRKCA, YWHAQ, MTMR9, KIF21A, EFNA2, IDH1, GLUL, CCN1, SLC2A3, CYCS, IGF1R, JARID2, ATP11B, ANXA7, CEMIP2, MCL1, TXNRD1, CSTB,
IER5, ASNS, TFDP1, TSC22D3, DYRK2, DUSP3, PIP4K2B, CXCR4, ETS1, TSPAN3, SESN1, ELL2, AGO2, RRP1B, ARL4C, MDM2, GRB10, LASP1, FAM117B, CPNE3, KPNB1, PCDHB16, CRK, TOB1, NCOA1,
MEF2C, FTH1, ELOVL6, LDHA, RORA, PMEPA1, PKM, TSC22D1, TCF7L2, SMC3, IVNS1ABP, AURKA, GAPDH, CHD9, MAP2K4, TMED10, SMIM29, SERPINE1, NFIA, MSH6, VIM, ZFHX3, SYNCRIP, BTG1, CPEB4,
WSB1, DLD, ZFP36L2, KLF9, ZMYM2, FBXO28, NFIB, AP1S2, OSBPL8, IGFBP3, ATP6V1C1, LCOR, NAP1L1, SLC2A1, PPP1R15B, HIPK2, DOCK9, PABPC1, B2M, DHCR24, G3BP2, CALU, MAPK6
